Pelvic epithelial cell, Kidney
Homo sapiens, CellMarker 2.0

Cell Ontology: CL:0000066
Papers: Spatiotemporal immune zonation of the human kidney. Science (New York, N.Y.) 2019 (PMID 31604275)
Tissue: Kidney
Condition: normal

Marker genes (8):
- SLPI (secretory leukocyte peptidase inhibitor): experiment (PMID 31604275)
- SAA2 (serum amyloid A2): experiment (PMID 31604275)
- LCN2 (lipocalin 2): experiment (PMID 31604275)
- S100P (S100 calcium binding protein P): experiment (PMID 31604275)
- DUOX2 (dual oxidase 2): experiment (PMID 31604275)
- S100A9 (S100 calcium binding protein A9): experiment (PMID 31604275)
- MUC4 (mucin 4, cell surface associated): experiment (PMID 31604275)
- SAA1 (serum amyloid A1): experiment (PMID 31604275)
